# pancreatic cancer

Organism: Rattus norvegicus
Source: Rat Genome Database disease ontology annotations
Further genes annotated only to more specific terms: 1976
Evidence codes: EXP inferred from experiment; IDA direct assay; IEP expression pattern; IMP mutant phenotype; ISO sequence orthology

An endocrine gland cancer located in the pancreas.

Genes annotated directly (278):
- A4gnt: ISO PMID:16441422
- Abcc2: ISO PMID:19020751
- Abcc3: severity, ISO PMID:15688370
- Abcc5: ISO PMID:15688370
- Abo: ISO from CTD PMID:19648918; ISO PMID:20103627
- Ace (angiotensin I converting enzyme): ISO PMID:19880966
- Acvr1: ISO PMID:9714055
- Acvr1b (activin A receptor type 1B): ISO from CTD; ISO from OMIM; ISO PMID:11248065; 1 more
- Acvr2a: ISO PMID:9714055
- Adam15: ISO PMID:17465204
- Adam9: ISO PMID:17465204
- Adgre5: ISO PMID:12428789
- Adh1c: ISO PMID:19068087
- Adm: ISO PMID:16841081 | disease progression, ISO PMID:17363587
- Ager: ISO PMID:20398646
- Agtr2: ISO PMID:11916627
- Ahr: ISO from CTD PMID:12203118; ISO PMID:12203118
- Akt1 (AKT serine/threonine kinase 1): severity, ISO PMID:20697673 | treatment, ISO PMID:11595724
- Akt2: ISO PMID:16847462; ISO PMID:19506583
- Alb (albumin): disease progression, ISO PMID:18154768; ISO PMID:20508721
- Aldh1a1: ISO PMID:19216797
- Aldh2: susceptibility, ISO PMID:15714130; ISO PMID:19068087
- Alox12b: ISO from CTD PMID:30258081
- Alox5 (arachidonate 5-lipoxygenase): ISO PMID:12163367; ISO PMID:12481414; ISO from CTD PMID:30258081
- Ang: disease progression, ISO PMID:8665497
- Anxa1: ISO PMID:17974280; ISO PMID:19173988
- Anxa10: ISO from CTD PMID:28369074
- Apaf1: ISO PMID:17224646
- Apc: ISO from ClinVar PMID:11852337; ISO PMID:1423316; ISO PMID:7478622
- Apoa1: ISO PMID:17312459; ISO PMID:17332923
- Apoe: ISO PMID:16215274
- Arid1a: ISO PMID:23355908
- Arid1b: ISO PMID:23355908
- Arpc1a: ISO PMID:19145645
- Artn: ISO PMID:20395845 | disease progression, ISO PMID:19304517
- Atm: ISO PMID:16520463; ISO PMID:18381943; ISO from CTD PMID:26098866 | susceptibility, ISO PMID:19147782
- Atr: ISO PMID:18381943
- Atrx: ISO from CTD PMID:21252315
- Axl: ISO from CTD PMID:26206560
- B3galt5: ISO PMID:14555842
- Bad: treatment, ISO PMID:23523869
- Bag3: ISO PMID:11513873
- Bag4: ISO PMID:10799310
- Bap1: ISO from CTD PMID:25231345
- Bcar1: ISO from CTD PMID:26098869
- Bcl2l1: ISO from CTD PMID:16904634 | severity, ISO PMID:17941720
- Bid: ISO PMID:15943879
- Boc: ISO PMID:18772397
- Braf: ISO PMID:22628411; ISO PMID:22871572 | disease progression, ISO PMID:18490924
- Brca1: ISO from OMIM; ISO from ClinVar PMID:10090881; ISO from ClinVar PMID:10196379; 12 more
- Brca2: ISO from OMIM; ISO from ClinVar PMID:10227398; ISO from ClinVar PMID:10399947; 28 more | susceptibility, ISO PMID:22187320
- Bsg: ISO from CTD PMID:36574092
- Bub1b: ISO PMID:17242465
- Cacybp: disease progression, ISO PMID:18765951
- Cap1: disease progression, ISO PMID:19188911
- Capn10: susceptibility, ISO PMID:20178008
- Casp8: ISO PMID:19843670 | susceptibility, ISO PMID:18483392
- Casp9: susceptibility, ISO PMID:20357690 | treatment, ISO PMID:19209030
- Cat: disease progression, ISO PMID:12499913
- Cbr4: ISO from ClinVar PMID:25741868
- Cckar: IEP PMID:8222074; ISO PMID:10457335
- Cckbr: IDA PMID:1458479; IEP PMID:8222074 | disease progression, IEP PMID:8302799 | susceptibility, ISO PMID:15688412
- Ccl20: ISO PMID:10225458; ISO from CTD PMID:30603057
- Ccl5: ISO PMID:19155524
- Ccnd1: ISO PMID:22722256 | disease progression, ISO PMID:11159909 | treatment, ISO PMID:17541034
- Ccng1: treatment, ISO PMID:11177556
- Ccr4: ISO PMID:12761880
- Ccr5: ISO PMID:19155524
- Cd24: ISO from CTD PMID:28369074
- Cd44: ISO from CTD PMID:17446842
- Cdc42: severity, ISO PMID:28181096
- Cdh1: ISO from CTD PMID:18223216
- Cdk4: IEP PMID:22477723; ISO PMID:22761470 | disease progression, ISO PMID:11159909 | susceptibility, ISO PMID:24531709
- Cdkn2a: ISO from CTD PMID:10627132; ISO PMID:18772397
- Cflar: ISO from CTD PMID:20876774
- Cftr (CF transmembrane conductance regulator): onset, ISO PMID:16227367
- Chek1: disease progression, ISO PMID:18381943
- Cldn4 (claudin 4): ISO PMID:19555390; ISO PMID:19793693
- Clptm1: ISO from CTD PMID:26098869
- Cnr1: ISO from CTD PMID:16818650
- Cnr2: ISO from CTD PMID:16818650
- Ctnnb1: ISO from CTD PMID:18223216
- Cycs: ISO PMID:11920648
- Cyp17a1: susceptibility, ISO PMID:19642097
- Cyp2b1: EXP from CTD PMID:10026857
- Daxx (death-domain associated protein): ISO from CTD PMID:21252315
- Ddr1: treatment, ISO PMID:31310125
- Dpyd: ISO from CTD PMID:17443278; ISO PMID:18309485 | disease progression, ISO PMID:20072795
- Dyrk1a: ISO from CTD PMID:31838052
- E2f1: treatment, IEP PMID:28344092
- Efemp1: ISO from CTD PMID:19208748
- Egf: ISO PMID:19506583 | disease progression, ISO PMID:1347773
- Egfr: ISO PMID:17452677; ISO PMID:19506583; ISO from CTD PMID:27720938
- Eif4a3: ISO PMID:15796914
- Epcam: ISO from CTD PMID:17446842
- Epha3: ISO PMID:14670182
- Ercc1: susceptibility, ISO PMID:27050953
- Ercc2: ISO PMID:16458430; ISO PMID:18544627 | treatment, ISO PMID:21404106
- Ercc4: ISO PMID:18544627
- Etaa1: ISO from CTD PMID:26098869
- Ezh2: IEP PMID:22222375
- Fanca: ISO PMID:15591268
- Fancc: ISO PMID:15695377; ISO PMID:16243825
- Fancg: ISO PMID:16243825
- Faslg (Fas ligand): ISO PMID:11115536 | resistance, ISO PMID:18483392 | severity, ISO PMID:12370548
- Fgf13: ISO from CTD PMID:19917848
- Fgf2: ISO PMID:11478488; ISO PMID:11562741; ISO PMID:12670449 | severity, ISO PMID:9293890
- Flt3lg: IMP PMID:16528542
- Foxp1: ISO from CTD PMID:25485836
- Fscn1: severity, ISO PMID:17696949
- Fxyd3: ISO from CTD PMID:16003754
- Gadd45a: ISO from CTD PMID:19003803
- Gdnf: severity, ISO PMID:18652760
- Gli1: ISO PMID:18772397; ISO PMID:21186299
- Gli3 (GLI family zinc finger 3): ISO PMID:18772397
- Gnas: ISO PMID:12771991
- Golm1: ISO PMID:37338014
- Gstp1 (glutathione S-transferase pi 1): ISO PMID:19536452 | susceptibility, ISO PMID:19786118
- Hgf: ISO PMID:20017454
- Hif1a: ISO from CTD PMID:16628086
- Hnf1b: ISO from CTD PMID:39887605
- Hs3st2: ISO PMID:12527896
- Hspb1: disease progression, ISO PMID:21833720
- Icam1: ISO PMID:11815996
- Ifna1: ISO from CTD PMID:17198089
- Ifng: ISO PMID:19152246
- Igf1: susceptibility, ISO PMID:19064563
- Igf1r: ISO PMID:14559833; ISO PMID:19732452; ISO PMID:19885860
- Il10: ISO PMID:17235586; ISO PMID:30610790 | disease progression, ISO PMID:30304975 | susceptibility, ISO PMID:19250218
- Il13: ISO PMID:12808442 | disease progression, ISO PMID:18758789
- Il13ra2: treatment, ISO PMID:11748276
- Il1a: ISO PMID:7787209
- Il1b: ISO PMID:7787209 | susceptibility, ISO PMID:19251436
- Il2: treatment, ISO PMID:9080118
- Il24: ISO from CTD PMID:15580305
- Il3 (interleukin 3): ISO PMID:15843207
- Il4: ISO PMID:10404069; ISO PMID:12097255 | disease progression, ISO PMID:19957810
- Il4r: disease progression, ISO PMID:18758789
- Il6: ISO PMID:30610790 | disease progression, ISO PMID:30304975
- Ilk (integrin-linked kinase): ISO PMID:18772397
- Inpp4b: ISO from CTD PMID:29415082
- Ins2: ISO PMID:19628082 | disease progression, ISO PMID:19152242 | susceptibility, ISO PMID:19375425; ISO PMID:19572116
- Itga11: ISO PMID:18772397
- Itga4: ISO PMID:18772397
- Itga9: ISO PMID:18772397
- Kdr: ISO from CTD PMID:12385004; ISO PMID:19930156
- Klf5: ISO from CTD PMID:26098869
- Kras: ISO from OMIM; ISO from CTD PMID:14520703; ISO PMID:18772397; 1 more | disease progression, ISO PMID:11115351
- L1cam: treatment, ISO PMID:22095073
- Ldha: ISO from CTD PMID:29384525
- Lig3: resistance, ISO PMID:19147782
- Lig4: susceptibility, ISO PMID:19147782
- LOC100912356 (interferon alpha-1-like): ISO from CTD PMID:15320962
- Lrp2 (LDL receptor related protein 2): ISO PMID:18772397
- Lum: disease progression, ISO PMID:17671699; ISO PMID:19843670
- Ly6e: ISO from CTD PMID:17446842
- Manf: ISO PMID:9174057
- Map2k4: ISO PMID:18772397
- Men1: ISO PMID:17278096; ISO from CTD PMID:17961653
- Met (MET proto-oncogene, receptor tyrosine kinase): IEP PMID:9211490; ISO PMID:19506583 | severity, ISO PMID:15448002
- Mgat4a: ISO PMID:16434023
- Mgmt: ISO PMID:19118063
- Mir107: severity, ISO PMID:28720759
- Mki67: ISO PMID:20137856 | disease progression, ISO PMID:20350215
- Mmp2: ISO PMID:11961486; ISO from CTD PMID:30603057; ISO PMID:7635566
- Mmp9: ISO PMID:18030366; ISO PMID:18445772; ISO from CTD PMID:22952646; 1 more | disease progression, ISO PMID:19629003
- Mpo: resistance, ISO PMID:18205184
- Msln: ISO from CTD PMID:11751476; ISO PMID:17019794; ISO PMID:17785569; 2 more
- Mtap: ISO PMID:15534104
- Mthfr: susceptibility, ISO PMID:16737574
- Mtor: IMP PMID:23149918
- Mtr: susceptibility, ISO PMID:18843018
- Mtrr: ISO PMID:18843018 | susceptibility, ISO PMID:18515090
- Muc1: ISO PMID:18039393; ISO PMID:18383873; ISO PMID:18575732; 2 more | disease progression, ISO PMID:14654947
- Muc16: ISO PMID:19377061
- Muc4 (mucin 4, cell surface associated): ISO PMID:11751498; ISO PMID:16274046; ISO PMID:17595659; 1 more | disease progression, ISO PMID:17406026
- Muc5ac: ISO PMID:14654947; ISO PMID:19377061
- Muc6: ISO PMID:10209489
- Myc (MYC proto-oncogene, bHLH transcription factor): ISO PMID:22024988; ISO from CTD PMID:25961927
- Nap1l1: ISO PMID:25071868
- Nat1: ISO PMID:18006927 | susceptibility, ISO PMID:18006927; ISO PMID:18499698
- Nat2 (N-acetyltransferase 2): susceptibility, ISO PMID:18027363
- Ncam1: disease progression, ISO PMID:11249065 | severity, ISO PMID:10374842
- Nfkbia (NFKB inhibitor alpha): ISO from CTD PMID:15861417
- Ngfr (nerve growth factor receptor): severity, ISO PMID:16704535
- Nos2: ISO PMID:15165031 | disease progression, ISO PMID:11196200; ISO PMID:11687972
- Notch1: disease progression, ISO PMID:17297654
- Nr4a1: ISO from CTD PMID:20660371
- Nr5a2: ISO from CTD PMID:20101243
- Nrp1 (neuropilin 1): ISO from CTD PMID:15956974
- Ntrk1: severity, ISO PMID:16704535
- Nuf2: ISO PMID:26045769
- Ogg1: ISO PMID:18559563 | disease progression, ISO PMID:17230526
- Palb2: ISO from OMIM; ISO from ClinVar PMID:100849; ISO from ClinVar PMID:16199547; 3 more | susceptibility, ISO PMID:19264984
- Palld (palladin, cytoskeletal associated protein): ISO from CTD; ISO from ClinVar PMID:10454945; ISO from ClinVar PMID:17194196; 2 more | susceptibility, ISO from OMIM
- Pbrm1 (polybromo 1): ISO PMID:23355908
- Pdgfra: ISO PMID:14695158; ISO PMID:7665222
- Pdx1: ISO from CTD PMID:19077462
- Pfn1: ISO PMID:16215274
- Plau: ISO from CTD PMID:10467400
- Polb (DNA polymerase beta): disease progression, ISO PMID:17230526
- Ppard: ISO PMID:17652168 | disease progression, ISO PMID:17652168
- Pparg: ISO from CTD PMID:11034103; ISO PMID:19152448 | susceptibility, ISO PMID:19436234
- Ptch1: ISO from CTD PMID:19077462; ISO PMID:19396459
- Pten: ISO PMID:19506583; ISO from CTD PMID:19917848
- Ptgs2: ISO from CTD PMID:10485483; ISO PMID:19820419; ISO PMID:20216081 | susceptibility, ISO PMID:19062735; ISO PMID:19422084
- Pthlh: ISO from CTD PMID:17625444
- Rabl3 (RAB, member of RAS oncogene family-like 3): ISO from ClinVar; ISO from CTD PMID:31406347 | susceptibility, ISO from OMIM
- Rad51: IEP PMID:20197614
- Rad54l: ISO PMID:16540687
- Rap1gap: ISO PMID:16424023; ISO from CTD PMID:22614916
- Rb1: ISO from CTD PMID:21699781
- Recql: ISO PMID:16540687; ISO PMID:18422747; ISO PMID:19768149
- Rela: ISO PMID:9918209
- Ret (ret proto-oncogene): disease progression, ISO PMID:16269310
- Rhbdd1: ISO from CTD PMID:35442567
- Rrm2: ISO PMID:19568409
- Runx3: disease progression, ISO PMID:18475302
- Rxra: ISO PMID:19152448
- Sel1l: ISO PMID:14508516
- Serpina1: disease progression, ISO PMID:2323846
- Sf3b4: ISO PMID:28351319
- Shh: ISO PMID:19506583
- Sinhcaf: ISO from CTD PMID:35213078
- Slc1a5: ISO from CTD PMID:35929395
- Slc29a1: ISO from CTD PMID:18728667
- Slco2b1: ISO PMID:21625523
- Smad2: ISO PMID:10505717
- Smad3: ISO PMID:18772397
- Smad4: ISO from CTD; ISO from OMIM; ISO PMID:18772397; 1 more
- Smad7 (SMAD family member 7): ISO PMID:10498890
- Smarca4: ISO PMID:23355908
- Smo: ISO PMID:19396459; ISO PMID:19460966 | treatment, ISO PMID:22859707
- Smurf1: ISO PMID:17726579
- Sncg: ISO PMID:15221989
- Snw1: susceptibility, ISO PMID:20056645
- Sod1: ISO PMID:12499913
- Sod2: ISO from CTD PMID:11328670; ISO PMID:12700280 | disease progression, ISO PMID:12499913 | susceptibility, ISO PMID:18205184
- Spink1: ISO from CTD PMID:19896093
- Spp1: ISO PMID:15970685
- Sst: ISO from CTD PMID:2868874
- Sstr1 (somatostatin receptor 1): ISO from CTD PMID:17625444
- Sstr2: ISO from CTD PMID:15259086
- Sstr3: ISO from CTD PMID:17625444
- Stat3: ISO from CTD PMID:22348037
- Stk11 (serine/threonine kinase 11): ISO from OMIM; ISO from CTD PMID:26098869
- Sugct: ISO from CTD PMID:26098869
- Sycp1: ISO from CTD PMID:14991579
- Tcf7l2: ISO PMID:18772397
- Tert: ISO from CTD PMID:25086665
- Tfpi2: ISO from CTD PMID:16965396
- Tgfa: IMP PMID:17785207; ISO PMID:1401070; ISO PMID:19506583
- Tgfb1: ISO from CTD PMID:23992306 | disease progression, ISO PMID:16933058; ISO PMID:18787407
- Tgfbr2: ISO PMID:11866987; ISO PMID:18772397; ISO PMID:9850059 | disease progression, ISO PMID:9365135
- Tgm2: ISO from CTD PMID:30108682
- Thbs1: ISO PMID:10766168; ISO PMID:16757110 | disease progression, ISO PMID:20203415
- Tnf: ISO from CTD PMID:16211219
- Tnfsf10: ISO from CTD PMID:11234897
- Tp53: ISO from CTD; ISO PMID:18772397; ISO from CTD PMID:23873029
- Tp53bp1: ISO PMID:11585747
- Tp63: ISO from CTD PMID:26098869
- Tsc2: ISO from CTD PMID:19917848
- Tymp (thymidine phosphorylase): ISO from CTD PMID:17443278; ISO PMID:19671868
- Tyms: ISO from CTD PMID:19020767
- Uck2: ISO PMID:12149149
- Ugt1a7c: ISO PMID:12806614
- Vcam1: ISO PMID:17652277
- Vegfb: ISO from CTD PMID:24604347
- Vhl: ISO PMID:19690016; ISO PMID:9488521
- Wnt9a: ISO PMID:18772397
- Wt1: ISO from CTD PMID:19196508
- Xpc: ISO PMID:18559563
- Xpo1: exacerbates, ISO PMID:20003838
- Xpo5: ISO PMID:26516699
- Xrcc1: ISO PMID:16520463
- Xrcc2: ISO PMID:16540687; ISO PMID:17986315
- Xrcc3: ISO PMID:18559563
- Znrf3: ISO from CTD PMID:25086665

Shown not to apply (4):
- Cftr : no association, ISO PMID:17072959
- Manf : no association, ISO PMID:17072959
- Mtr : no association, ISO PMID:16737574
- Ugt1a7c : no association, ISO PMID:17072959

Identifier: DOID:1793
Synonyms: cancer of pancreas; cancer of the pancreas; malignant neoplasm of body of pancreas; malignant neoplasm of head of pancreas; malignant neoplasm of tail of pancreas; pancreas cancer
Parent terms: is a endocrine gland cancer; is a Pancreatic Neoplasms
Child terms with annotated genes: pancreatic squamous cell carcinoma (1); malignant exocrine pancreas neoplasm (1069); pancreatic endocrine carcinoma (16); islet cell tumor (20); non-functioning pancreatic endocrine tumor (3); Adult Pancreatic Cancer (1); Pancreatic Intraepithelial Neoplasia (7); Familial Pancreatic Carcinoma (1107); Melanoma-Pancreatic Cancer Syndrome (1); Gastro-Enteropancreatic Neuroendocrine Tumor (19)
